Organism: Drosophila melanogaster
Source: FlyEnrichr library GO Biological Process GeneRIF Predicted zscore
Set type: genes predicted for the term from their co-expression with genes already linked to it

Genes (104):
Appl, Vha100-1, Plc21C, Pka-C1, Nrx-1, Schip1, Ten-a, ey, Sik2, Cds, Als2, fwe, dlg1, Rab3, brp, Rbcn-3A, Klp68D, lap, nSyb, unc-104, Pde6, chn, Nlg3, Ggamma1, Hs3st-A,
bchs, Shal, pHCl-1, SPR, pan, wnd, Galphao, Tusp, inaE, 5-HT2B, shi, Tace, ninaB, List, bdl, fred, Lar, slgA, Gfrl, Oamb, stmA, cmpy, Mctp, Klp64D, Ae2,
CASK, Lrrk, Hcs, Syt1, rut, Ace, CRMP, Amph, Sema1a, tau, 2mit, Synj, Syn, wkd, Octalpha2R, Aplip1, nwk, rdgB, comt, Cow, Rop, Actbeta, gzl, Nlg2, toy,
Rbp, Lis-1, Lgr1, Syt4, Nep3, mei-P26, CaMKII, cpx, Nep1, Atg1, Lrp4, wit, unc-13, wrd, Dap160, Dop1R2, alphaSnap, Alk, CG3632, jeb, Pur-alpha, anchor, miple1, mGluR, Cadps,
5-HT1A, Snap25, Nf1, futsch

Gene list: choline transport (GO:0015871)
